Organism: Drosophila melanogaster
Source: Gene Ontology annotations
Aspect: biological process
Evidence codes: IDA direct assay

Genes annotated directly (1):
- alka (alkaliphile): involved in, IDA (part of detection of chemical stimulus involved in sensory perception of taste) PMID:36941450; IDA PMID:42020386

GO term: cellular response to alkaline pH
Any process that results in a change in state or activity of a cell (in terms of movement, secretion, enzyme production, gene expression, etc.) as a result of a pH stimulus with pH > 7. pH is a measure of the acidity or basicity of an aqueous solution.
Identifier: GO:0071469
Synonyms: cellular response to basic pH
Parent terms: is a response to alkaline pH; is a cellular response to pH
